Organism: Xenopus tropicalis
Source: Alliance of Genome Resources disease annotations
Evidence codes: IEA electronic annotation

Associated genes (1):
- syt14 (synaptotagmin 14): implicated via orthology, IEA based on SYT14 (Hsa)

Disease: autosomal recessive spinocerebellar ataxia 11
An autosomal recessive cerebellar ataxia that has material basis in homozygous mutation in the SYT14 gene on chromosome 1q32.
Identifier: DOID:0080063
Synonyms: SCAR11; SYT14-RELATED CONDITION
Parent terms: is a autosomal recessive cerebellar ataxia
